Gene set: ATG16L1
Species: Homo sapiens
Database: Harmonizome dataset Pathway Commons Protein-Protein Interactions
Description: autophagy related 16-like 1 (S. cerevisiae). The protein encoded by this gene is part of a large protein complex that is necessary for autophagy, the major process by which intracellular components are targeted to lysosomes for degradation. Defects in this gene are a cause of susceptibility to inflammatory bowel disease type 10 (IBD10). Several transcript variants encoding different isoforms have been found for this gene.[provided by RefSeq, Jun 2010] (NCBI Entrez Gene Database, 55054)
Link: http://www.ncbi.nlm.nih.gov/gene/55054
Set type: interacting protein
Association: protein-protein associations from low-throughput or high-throughput protein-protein interaction data
Measurement: association by data aggregation

Genes (540):
TIAL1, THOC6, RPL23A, STBD1, HSPA7, CUL3, KRT76, MCCC2, HSP90AA2P, HSPA5, SERPINH1, MAP1LC3B2, PDXK, PDIA3, PRPH, IGHA1, SLC27A4, SEC23B, TRA2A, IKBKG, USP11, EXOSC3, RPS7, ATG4B, UBA5,
EBNA1BP2, SRSF4, PPP1CC, EWSR1, ATG5, PRDX6, KRT80, RPL3, H4C6, RPL23, ACTBL2, RPS9, PABPC4, KRT10, YBX1, KYAT3, LRRC15, U2AF1, DDX21, TGM3, IRGQ, SEH1L, MAP1A, RPS23, HACD3,
NDUFB5, HSPA4L, STRBP, GRWD1, RPS10, HNRNPA3, PDIA6, RBM39, PKM, PHGDH, RPS19, RPLP0, GM2A, GABARAPL1, AGL, BMPR1B, MYH9, DSG1, ENO1, G3BP2, KRT31, BECN1, KRT6A, SRSF5, TGFBR1,
EEF1A2, SRSF2, GAPDH, HNRNPR, DYNC1LI1, LGALS3BP, TFG, SRSF11, GFAP, TRAF3IP3, RPS3, AAK1, HNRNPF, C1QBP, SMARCC1, IMPDH2, TERF2, PRDX2, DDX3X, DEDD2, RTCB, PRMT1, SF3A1, HSP90AB1, SSR4,
PLOD3, FTSJ3, EEF1B2, MPP2, C18orf32, SMCR8, KRT9, LANCL1, ACTA2, AZGP1, RPL5, ATG7, KRT75, KRT5, TUBB, DDX24, SPTAN1, H1-10, UVRAG, KRT2, ILF2, H2BC21, KHSRP, PPP2R1A, YWHAZ,
TCP1, RPS15A, PRPF6, PHB1, RPL31, RPS18, MAP1B, ATG13, SAFB2, DSG4, EEF1A1, S100A9, RPTN, YBX3, MOV10, SLC25A5, HNRNPK, DNAJC10, LYAR, NOD2, DPF2, RPS16, NUP210, KRT82, CDSN,
KEAP1, PACS1, TKT, RBBP4, MATR3, GPI, SYNPO2, TUBB4B, ARG1, TRIM21, WBP2, SNAPC4, NRBF2, RPL10, PYGL, KRT16, TFCP2, RAB33A, TAF15, ATP5F1A, PHB2, H2AC4, FCGRT, TUFM, PRDX3,
FYCO1, IPO5, WDR77, RPS13, PFN2, GTF3C3, PURA, KRT35, RPL36, LARP1, SNRPE, DDX5, SNRPD2, RPA1, DSP, HNRNPDL, RPS11, RBMX, FAU, SPTBN1, RPS8, PRPF38B, SRSF1, SNRNP27, ACTB,
PEBP1, IGKV1-5, SRP72, AAMP, RUBCN, CNN3, HSPA1L, TUT4, HNRNPL, TUBA1C, RANBP6, HSP90B1, DOK1, IMMT, RPL34, AGO1, HNRNPU, G3BP1, TBK1, SNRPB, RRP1, HNRNPH1, PUM2, DHX30, SQSTM1,
TXN, CCT2, CLINT1, MTPN, DHX36, TRIM28, NUDT21, POLR2E, TBC1D2B, PABPC1, DHX15, JUP, SMARCC2, SH3GLB2, DHX9, PFN1, KRT77, NIPSNAP1, RFC2, KRT71, PIK3C3, TMC1, RBM34, NOC3L, CANX,
TSLIG3A, SERPINB3, AFG3L2, ALDH3A2, SSBP1, PWP1, RPL7, PRKCI, PRDX4, KRT24, SH3GLB1, TSR2, SMARCA4, USP10, HSPA4, FUS, UNC80, GABARAPL2, EDARADD, GSTP1, NSF, WDR5, DLST, SEC23A, ATP6V1G2,
ANKFY1, RPA2, TUBB1, KRT33B, MARS1, LUC7L2, MAP1LC3A, RSL1D1, HADHB, DOK7, ELAVL1, RPS4X, AGO2, RPL10A, TGM1, HNRNPUL1, ATG16L2, AP2M1, RO60, RCN2, HSD17B12, ATP5F1B, LACRT, AHSA1, RCBTB1,
IGF2BP1, GYS1, RPL27, KARS1, RPS20, CDC5L, TLR2, RASSF5, EEF2, PRKDC, CKB, MYBBP1A, HNRNPA1, RPLP2, RPS2, PLRG1, EPRS1, RPL11, WDR62, RFC1, UBC, HNRNPA0, FLG2, H1-2, RPL22,
ZNF638, CCT3, HSPB1, SUMO2, GARS1, HSP90AA1, PCMT1, UBA52, SFPQ, SAFB, RPL24, PLOD1, TUBA4A, HTT, HSPH1, TRIM45, HNRNPH3, SNRPF, DAP3, RPS17, RPL12, RPL10L, RFC4, CSTA, FAM120A,
MDH1, SNRPA, XRCC5, MIF, CCT6A, NOP2, KRT13, HSPA9, CAD, PCDH18, MAP1LC3C, RAB33B, PTBP1, PAIP2, EFTUD2, APP, STRAP, WDR82, RPL28, HSPA1B, XRCC6, CKAP4, HYOU1, SNRPD1, TCOF1,
NAP1L1, TRAP1, HSPD1, CLTCL1, KRT3, TOP1, DDX17, RPLP1, PRMT6, MYL12B, CCDC12, MYH10, SNRNP200, KRT85, FTO, TARDBP, SRSF10, NEK9, AFG2A, PAICS, TMEM59, SF3B4, RBM4B, DNAJA1, GABARAP,
VSIG8, RPL13, CPSF6, RAB3D, SNRNP70, CARM1, GAN, EEF1G, HSD17B10, NCBP1, SRSF7, CTSA, NUP88, SDHA, PUF60, STIP1, DUT, SLC25A3, P4HB, RUBCNL, HNRNPD, NFKB1, RPL7A, U2AF2, AGPS,
ACAT1, RBM28, SRSF3, HNRNPH2, TIA1, BCL2L2-PABPN1, NPM1, STK3, KRT6C, YWHAE, SEC24C, RAB35, WIPI1, ATG14, HSPA8, RPS5, PPIA, DGAT2L7P, ULK1, TNRC6B, SMARCB1, SNRPC, HNRNPM, EIF2AK2, RPL14,
TMEM160, XRN2, KRT1, RPL35A, MYL6, KRT14, RB1CC1, VIM, NAP1L4, RTRAF, RPL15, RPL19, PDCD6, ATG3, MAP1LC3B, RPL21, MDH2, NIPSNAP2, KRT78, YAE1, NOM1, APOBEC3B, RPS24, SYNCRIP, RPL6,
SNRPG, RPS6, RPL30, PABPN1, RANBP2, DDX1, RPL4, TECPR1, SERBP1, PIK3R4, GTPBP4, PLOD2, HNRNPAB, STK4, CALR, ALYREF, CAPZB, ENO2, TTBK2, ANK2, WDFY3, HSPE1, SMC1A, CHTOP, NUCLEOLIN,
DOCK1, NOD1, DAZAP1, NBR1, ATG12, SSB, ALB, ILF3, KRT6B, SNRPD3, PPP3CB, CLTC, H2BC13, CCT7, HNRNPA2B1, RBMXL2, NUDT1, RPL8, HSBP1, PSPC1, PKP1, EIF5B, RPL13A, CTPS1, PRDX1,
IGF2BP3, LIN7A, PRPF19, RPS25, EIF4A1, NEDD4, HADHA, GUCY2F, RAB11FIP5, TNK2, RAE1, RPL18, GPC6, HSPA6, HNRNPC
